Organism: Candida parapsilosis CDC317
Source: Gene Ontology annotations
Aspect: biological process
Evidence codes: IEA electronic annotation

Genes annotated directly (1):
- IQG1 (Iqg1p): acts upstream of or within, IEA

GO term: actomyosin contractile ring assembly actin filament bundle convergence
A process of actin filament bundle distribution that occurs in the context of assembling an actomyosin contractile ring during cytokinesis, and that results in the compaction of actin filaments into a tight ring.
Identifier: GO:0071520
Synonyms: actin filament bundle convergence involved in cytokinetic actomyosin contractile ring assembly
Parent terms: is a actin filament bundle convergence; is a actomyosin contractile ring assembly actin filament organization
